Dyskinesias
Homo sapiens, Rat Genome Database disease ontology annotations

Abnormal involuntary movements which primarily affect the extremities, trunk, or jaw that occur as a manifestation of an underlying disease process. Conditions which feature recurrent or persistent episodes of dyskinesia as a primary manifestation of disease may be referred to as dyskinesia syndromes (see MOVEMENT DISORDERS). Dyskinesias are also a relatively common manifestation of BASAL GANGLIA DISEASES.

Identifier: DOID:9008675
Synonyms: Abnormal Movement; abnormal movements; Asterixis; Ballismus; Dyskinesia; Hemiballism
Parent terms: is a movement disease; is a Neurologic Manifestations
Child terms with annotated genes: cold-induced sweating syndrome (4); syndromic X-linked intellectual disability type 10 (1); mirror movements 1 (2); mirror movements 2 (1); mirror movements 4 (1); mirror movements 3 (1); choreatic disease (209); dystonia (282); Tremor (197); Hypokinesia (28); Psychomotor Agitation (14); Hyperkinesis (58); Catalepsy (19); Ataxia (558); Infantile-Onset Limb and Orofacial Dyskinesia (1); Familial Infantile Convulsions and Paroxysmal Choreoathetosis (2); Dyskinesias, Seizures, and Intellectual Developmental Disorder (1); Myoclonus (183); Tics (27); Dyskinesia with Orofacial Involvement (1); Drug-Induced Dyskinesia (33); Athetosis (12)
Further genes annotated only to more specific terms: 1076
Evidence codes: EXP inferred from experiment; IAGP association of genotype and phenotype; ISO sequence orthology

Genes annotated directly (63):
- ABCD4 (ATP binding cassette subfamily D member 4): IAGP from ClinVar; IAGP from ClinVar PMID:28492532
- ADCY5 (adenylate cyclase 5): IAGP from ClinVar PMID:11310626; IAGP from ClinVar PMID:24700542
- AFG2A (AAA ATPase AFG2A): IAGP from ClinVar PMID:25741868
- ALDH5A1 (aldehyde dehydrogenase 5 family member A1): IAGP from ClinVar PMID:17576681
- ANO3 (anoctamin 3): IAGP from ClinVar PMID:25741868
- ATP1A3 (ATPase Na+/K+ transporting subunit alpha 3): IAGP from ClinVar PMID:18675996
- BRAF (B-Raf proto-oncogene, serine/threonine kinase): IAGP from ClinVar PMID:17551924
- CACNA1A (calcium voltage-gated channel subunit alpha1 A): IAGP from ClinVar PMID:18940563
- CDK13 (cyclin dependent kinase 13): IAGP from ClinVar PMID:25741868
- CFTR (CF transmembrane conductance regulator): IAGP from ClinVar PMID:11280952
- CHD3 (chromodomain helicase DNA binding protein 3): IAGP from ClinVar PMID:22495309
- CLPB (ClpB family mitochondrial disaggregase): IAGP from ClinVar PMID:16199547
- CLTC (clathrin heavy chain): IAGP from ClinVar PMID:25741868
- CP (ceruloplasmin): EXP from CTD PMID:12572680
- CTNNB1 (catenin beta 1): IAGP from ClinVar PMID:25741868
- CYP27B1 (cytochrome P450 family 27 subfamily B member 1): IAGP from ClinVar PMID:22588163
- DHDDS (dehydrodolichyl diphosphate synthase subunit): IAGP from ClinVar PMID:25741868
- DRD2 (dopamine receptor D2): EXP from CTD PMID:16435402
- EZH1 (enhancer of zeste 1 polycomb repressive complex 2 subunit): IAGP from ClinVar PMID:25741868
- FOSB (FosB proto-oncogene, AP-1 transcription factor subunit): ISO PMID:17055656
- FRRS1L (ferric chelate reductase 1 like): IAGP from ClinVar PMID:23056405
- GFER (growth factor, augmenter of liver regeneration): IAGP from ClinVar PMID:25741868
- HGSNAT (heparan-alpha-glucosaminide N-acetyltransferase): IAGP from ClinVar PMID:25741868
- HTR1B (5-hydroxytryptamine receptor 1B): ISO PMID:17452372
- HTR2A (5-hydroxytryptamine receptor 2A): EXP from CTD PMID:11526996
- IQSEC2 (IQ motif and Sec7 domain ArfGEF 2): IAGP from ClinVar PMID:25741868
- JUND (JunD proto-oncogene, AP-1 transcription factor subunit): ISO PMID:17055656
- KIF1A (kinesin family member 1A): IAGP from ClinVar PMID:25741868
- KMT2A (lysine methyltransferase 2A): IAGP from ClinVar PMID:25741868
- LAMA5 (laminin subunit alpha 5): IAGP from ClinVar PMID:25741868
- LIG3 (DNA ligase 3): IAGP from ClinVar PMID:25741868
- LRRC7 (leucine rich repeat containing 7): IAGP from ClinVar PMID:25741868
- MECP2 (methyl-CpG binding protein 2): IAGP from ClinVar PMID:10577905
- MTHFR (methylenetetrahydrofolate reductase): IAGP from ClinVar PMID:28492532
- NR4A1 (nuclear receptor subfamily 4 group A member 1): treatment, ISO PMID:29530712
- OCA2 (OCA2 melanosomal transmembrane protein): IAGP from ClinVar PMID:23010199
- OPRM1 (opioid receptor mu 1): EXP from CTD PMID:16435402
- PDYN (prodynorphin): EXP from CTD PMID:21984936
- PGAP2 (post-GPI attachment to proteins 2): IAGP from ClinVar PMID:25741868
- PIGN (phosphatidylinositol glycan anchor biosynthesis class N): IAGP from ClinVar PMID:16199547
- PIGQ (phosphatidylinositol glycan anchor biosynthesis class Q): IAGP from ClinVar PMID:16199547
- PMPCA (peptidase, mitochondrial processing subunit alpha): IAGP from ClinVar; IAGP from ClinVar PMID:26657514
- PPM1D (protein phosphatase, Mg2+/Mn2+ dependent 1D): IAGP from ClinVar PMID:25741868
- PPP1R1B (protein phosphatase 1 regulatory inhibitor subunit 1B): EXP from CTD PMID:20682746
- RASGRF1 (Ras protein specific guanine nucleotide releasing factor 1): susceptibility, ISO PMID:21115823
- RP1 (RP1 axonemal microtubule associated): IAGP from ClinVar PMID:11527933
- SBDS (SBDS ribosome maturation factor): IAGP from ClinVar PMID:12496757
- SCN2A (sodium voltage-gated channel alpha subunit 2): IAGP from ClinVar PMID:25741868
- SLC25A10 (solute carrier family 25 member 10): IAGP from ClinVar PMID:25741868
- SLC25A46 (solute carrier family 25 member 46): IAGP from ClinVar PMID:25741868
- SLC30A9 (solute carrier family 30 member 9): IAGP from ClinVar PMID:25741868
- SMPD4 (sphingomyelin phosphodiesterase 4): IAGP from ClinVar PMID:25741868
- SPG7 (SPG7 matrix AAA peptidase subunit, paraplegin): IAGP from ClinVar PMID:16534102
- SPOP (speckle type BTB/POZ protein): IAGP from ClinVar PMID:25741868
- STXBP1 (syntaxin binding protein 1): IAGP from ClinVar PMID:25741868
- SUCLG1 (succinate-CoA ligase GDP/ADP-forming subunit alpha): IAGP from ClinVar PMID:20197121
- SYNE1 (spectrin repeat containing nuclear envelope protein 1): IAGP from ClinVar PMID:26467025
- TBC1D24 (TBC1 domain family member 24): IAGP from ClinVar PMID:16855591; IAGP from ClinVar PMID:23526554
- TBL1XR1 (TBL1X/Y related 1): IAGP from ClinVar PMID:33527360
- TRPM4 (transient receptor potential cation channel subfamily M member 4): IAGP from ClinVar PMID:21887725
- TSFM (Ts translation elongation factor, mitochondrial): EXP from CTD PMID:30297209
- TSPEAR (thrombospondin type laminin G domain and EAR repeats): IAGP from ClinVar PMID:24033266
- WDR73 (WD repeat domain 73): IAGP from ClinVar PMID:32581362

Genes annotated directly: IAGP from ClinVar (7):
GFAP, TCF4, SOX6, CEP63, INTU, LZTR1, GRIA3
